Acute erythroleukemia
Homo sapiens, DisGeNET, curated associations

UMLS: C2930974
Class: Disease or Syndrome

Associated genes (8):
- FLT3 (fms related receptor tyrosine kinase 3): score 0.30; CTD; 1 papers
- HOXB9 (homeobox B9): score 0.30; CTD; 1 papers
- KMT2A (lysine methyltransferase 2A): score 0.30; CTD; 1 papers
- NPM1 (nucleophosmin 1): score 0.30; CTD; 1 papers
- NUP98 (nucleoporin 98 and 96 precursor): score 0.30; CTD; 1 papers
- RB1 (RB transcriptional corepressor 1): score 0.30; CTD; 1 papers
- TP53 (tumor protein p53): score 0.30; CTD; 1 papers
- DDX41 (DEAD-box helicase 41): score 0.30; CTD; 1 papers
